Organism: Mus musculus
Source: miEAA, miRTarBase mature

microRNAs (19):
mmu-miR-136-5p mmu-miR-181a-5p mmu-miR-185-5p mmu-miR-203-3p mmu-miR-223-3p mmu-miR-297a-5p mmu-miR-324-3p mmu-miR-3473a mmu-miR-425-5p mmu-miR-466f-3p mmu-miR-467f mmu-miR-5125 mmu-miR-669f-3p mmu-miR-692 mmu-miR-7a-1-3p mmu-miR-7a-2-3p mmu-miR-876-5p mmu-miR-882 mmu-miR-9-5p

microRNA set: Prkcb
